# PMC12778058-sciadv.aea0567_sm.pdf-104-SATB1_SATB1

Organism: Homo sapiens
Source: Harmonizome dataset Rummagene Transcription Factor Associations 2026
Set type: transcription factor
Association: gene-transcription factor associations from automated text-mining of biomedical literature
Measurement: association by text-mining

Genes (18):
CCR2, TIGIT, USP22, TOX, HNF1A, IL7R, SELL, ICOS, FAS, CCR4, TNFRSF4, RNF20, SATB1, TNFRSF18, CD69, CCR7, EGFR, ITGAE

Study: PMC12778058
